microRNA set: membrane lipid catabolic process
Species: Homo sapiens
Database: miEAA, miRPathDB GO Biological process mature

microRNAs (4):
- hsa-miR-1302
- hsa-miR-199a-3p
- hsa-miR-27a-3p
- hsa-miR-4298
